Disease: Oliguria
Species: Homo sapiens
Database: DisGeNET, all sources
UMLS: C0028961
Class: Disease or Syndrome

Score 0.3 or more (4):
- AVPR2 (arginine vasopressin receptor 2)
- HBG2 (hemoglobin subunit gamma 2)
- POMC (proopiomelanocortin)
- UOX (urate oxidase (pseudogene))

Score 0.1 to 0.3 (10):
SLC25A20, CAV1, CFTR, CCR6, CCN2, HLA-DRB1, IRF5, PRSS1, SPINK1, CTRC

Score below 0.1, mostly text-mined (10):
ALB, AQP2, CST3, CFH, KLK1, LCN2, PNMT, REN, TTR, BTBD8
